ZNF121 (zinc finger protein 121)
Homo sapiens, ChEA3 tissue library, endocrine glands

Content: genes co-expressed with the factor in samples of this tissue

Co-expressed genes (300):
SENP5, LIN52, PCDH9, ZC3HAV1, BTBD9, SLC30A7, PARD6B, DCUN1D3, ZNF788P, KCNJ3, ZNF26, RAB2B, SLITRK5, NMD3, NEDD4L, NABP1, LRRC69, GPM6A, DR1, NPM1P40, RAD54L2, XRCC2, SINHCAFP3, PIAS2, SYT14,
FANCD2, CACNA1A, DPPA4, HEPACAM, HYCC2, EFNA5, NEUROD2, CARMIL1, MAFF, LRAT, ARID3A, GDPGP1, ZNF302, RP11-44M6.3, LPAR4, MIX23, ZNF799, USP8, PHACTR1, LCMT2, MAGEA10, SCYL3, KCNJ2, SHOX, KLLN,
MSR1, GMFB, NUP155, NCALD, RPSAP48, RP11-38O23.4, PLEKHA3, CD47, METTL2A, ATAD5, PAGE5, SCIN, NKX3-1, CEP43, ARID5B, L2HGDH, AC006509.7, SOX11, HNRNPA1P54, TRABD2A, TOX4, UBE2N, PRRT2, STRIP2, KAT7,
AC002429.5, TIMM50, NOCT, PGBD4, ZNF688, BROX, HS3ST1, PPM1N, PLAG1, CLDN11, PDGFA, ZNG1E, PCDHGA10, RP11-325O24.5, ME2, LRTM1, TMTC3, LRRC57, GFOD1, DPP6, ZSCAN22, BTN3A2, BMPR1B, TUBGCP4, CNKSR2,
RCBTB2P1, MED19, SIX3, DNMT3A, MTHFD2P1, MIXL1, OR52Q1P, CTD-2521M24.4, BAG4, CDIN1, ZNF557, ZNF562, NOVA1, GARRE1, OR52E4, ANKRD1, STRN3, RAB12, RASGEF1B, WDR76, APOOL, POLR2J3, TNFSF13B, ZNF791, FAM124A,
PCDHB1, RP11-113I24.1, ATAD3C, KRTAP19-1, MEMO1, CTD-2192J16.17, AC000367.1, MARVELD2, PRXL2C, MORN3, RP11-633G11.1, TTC39C, RPL6P5, FBXL18, SLC3A1, CFAP157, FCF1, ETNK1, PPM1K, FGF23, AC009784.4, WFDC10A, SCLY, MTND1P4, RNF168,
AFMID, MARCHF6, SLC25A48, CRIPT, AXL, GREM1, ZC3H8, SPINK9, RNF152, HELLS, CRB1, RIT1, RP11-268G12.2, SNRPFP4, ZNF333, EIF5A2, ZNF3, USP49, BRIP1, OR52E5, SLC43A2, RP11-93O17.2, ANKS1B, SPATA4, PRRG3,
HINFP, RRN3P3, AL590235.1, PAN3, MYADML, RP4-814D15.1, RP11-628J14.1, CEP152, TTLL7, RBFOX3, DCD, KRTAP19-5, B3GAT2, FZD7, CTC-429C10.7, ZNG1C, RGS17, DDIAS, DAAM1, ZBTB8A, MAGEA11, MAGEA3, CXADR, AFG2A, NPAT,
PTGR3, RP11-419C19.1, RP11-486E2.1, RP11-342F21.1, RP11-144H23.2, RP3-499B10.3, KCNJ6, RP11-354K4.1, FAM180A, MAGEC2, MAGEA2B, ZNF850, OR52E6, MTCO3P19, C8orf34, AC002075.3, ZNF28, NDUFV3, UBE2D4, RPS17P8, RPS2P25, PAGE1, GBP1P1, EZH2, MIMS1,
RP11-244H18.4, NEUROD1, MGA, SLC35E1, ADIPOR1P1, DIS3L, STIL, SLC25A16, RP11-368M16.5, FBXL20, RP11-272L13.4, RP11-30H9.1, RPS6KA5, RP11-580J4.1, RP11-42L13.3, BTBD7P1, HPRT1P1, IL1RAPL1, OR52N1, MAGEA12, DRAXIN, PPP3CA, ZNF283, SRGAP1, GCNT1P2,
RP11-447G11.1, BCL10, RP11-703P11.1, MTND4P32, SNIP1, RP11-746P2.3, MOGAT3, CXCL1P1, MAGEA2, MRPS23, RP11-59H7.1, FAM90A16, ADD2, ZNF844, OR13K1P, ST8SIA1, SUCLA2P2, SEPHS1P7, LYPD4, RP11-524C21.1, DGKE, CGA, RALGAPA1P1, CTB-152G17.5, ZNF101,
RPS6KA6, AC138623.1, NCR3LG1, MARCKSL1P2, RP11-235P11.1, GPR85, RP4-792G4.3, RBM22P2, TPH1, AC024162.2, HMGB1P14, SEPTIN12, DSCR4, RP11-109N23.5, SCAI, MAP7D2, MTND5P26, ZNF264, VRK3, UBTFL11, FTH1P26, DGKB, RP3-407E4.4, FANCA, CSTF1
